Organism: Candida albicans SC5314
Source: Candida Genome Database phenotype annotations

Genes whose perturbation gives this phenotype (19):
- CEK2 (Cek2p): null, homozygous diploid, classical genetics PMID:12453219
- CPP1 (tyrosine/serine/threonine protein phosphatase): null, homozygous diploid, classical genetics PMID:30787119
- CST20 (mitogen-activated protein kinase kinase kinase kinase): null, homozygous diploid, classical genetics PMID:12453219
- FAR1 (cyclin-dependent protein serine/threonine kinase inhibiting protein): null, homozygous diploid, classical genetics, severe reduction PMID:18346117; null, homozygous diploid, classical genetics, severe reduction PMID:18162580
- FIG1 (Fig1p): null, homozygous diploid, classical genetics PMID:20870881
- FUS1 (Fus1p): null, homozygous diploid, classical genetics PMID:20870881
- HOG1 (mitogen-activated protein kinase): null, homozygous diploid, classical genetics PMID:25344054
- HWP1 (adhesin factor HWP1): null, homozygous diploid, classical genetics PMID:19837954
- HWP2 (Hwp2p): null, homozygous diploid, classical genetics PMID:19837954
- MED3 (Med3p): null, homozygous diploid, classical genetics PMID:23873866
- MKC1 (mitogen-activated serine/threonine-protein kinase): null, homozygous diploid, classical genetics PMID:20870881
- PBS2 (mitogen-activated protein kinase kinase): null, homozygous diploid, classical genetics PMID:25344054
- RBT1 (adhesin RBT1): null, homozygous diploid, classical genetics PMID:19837954
- SAP30 (aspartyl protease SAP30): null, homozygous diploid, classical genetics PMID:17416895
- SSK2 (mitogen-activated protein kinase kinase kinase): null, homozygous diploid, classical genetics PMID:25344054
- SST2 (GTPase-activating protein): null, homozygous diploid, classical genetics PMID:16400182
- STE11 (mitogen-activated protein kinase kinase kinase): reduction of function, heterozygous diploid, classical genetics PMID:21249169
- TPK1 (cAMP-dependent protein kinase catalytic subunit TPK1): null, homozygous diploid, classical genetics, in both white and opaque cells PMID:28370450
- TPK2 (cAMP-dependent protein kinase catalytic subunit): null, homozygous diploid, classical genetics, in both white and opaque cells PMID:28370450

Phenotype: mating efficiency: decreased
The proportion of cells within a population that are able to mate.
